pronucleus
Caenorhabditis elegans, Gene Ontology annotations

The nucleus of either the ovum or the spermatozoon following fertilization. Thus, in the fertilized ovum, there are two pronuclei, one originating from the ovum, the other from the spermatozoon that brought about fertilization; they approach each other, but do not fuse until just before the first cleavage, when each pronucleus loses its membrane to release its contents.

Identifier: GO:0045120
Parent terms: is a nucleus
Child terms with annotated genes: male pronucleus (1)
Aspect: cellular component
Evidence codes: IDA direct assay

Genes annotated directly (2):
- mcm-2 (DNA replication licensing factor MCM2): located in, IDA PMID:22249291
- mcm-3 (DNA replication licensing factor MCM3): located in, IDA PMID:22249291

Further genes annotated to more specific terms (1):
mei-2
